# porencephaly

Organism: Drosophila melanogaster
Source: Alliance of Genome Resources disease annotations
Evidence codes: IEA electronic annotation

A brain disease that is characterized by encephalomalacia and cystic brain lesions.

Associated genes (1):
- Col4a1 (Collagen type IV alpha 1): implicated via orthology, IEA based on COL4A2 (Hsa)

Identifier: DOID:0060263
Synonyms: ADT1P; congenital porencephaly; developmental porencephaly; encephaloclastic porencephaly; familial porencephalic white matter disease; Familial Porencephaly
Parent terms: is a microcephaly; is a Malformations of Cortical Development, Group III
Child terms with annotated genes: autosomal dominant brain small vessel disease 2A (1)
